microRNA set: PRYP3
Species: Homo sapiens
Database: miEAA, miRTarBase mature

microRNAs (1):
hsa-miR-26b-5p
